Organism: Drosophila melanogaster
Source: Gene Ontology annotations
Aspect: cellular component
Evidence codes: IDA direct assay

Genes annotated directly (9):
- Ccdc114 (Coiled-coil domain containing protein 114): is active in, IDA (part of FBbt:00100000) PMID:35922464
- CCDC151 (Coiled-coil domain containing protein 151): is active in, IDA (part of FBbt:00100000) PMID:35922464
- Ccdc39 (Coiled-coil domain containing protein 39): is active in, IDA (part of FBbt:00100000) PMID:35922464
- CG14551 (uncharacterized protein): is active in, IDA PMID:37317646
- iav (inactive): is active in, IDA (part of FBbt:00100000) PMID:35922464
- l(2)41Ab (lethal (2) 41Ab): is active in, IDA (part of FBbt:00100000) PMID:35922464
- nompC (no mechanoreceptor potential C): is active in, IDA (part of FBbt:00100000) PMID:35922464
- rempA (reduced mechanoreceptor potential A): is active in, IDA (part of FBbt:00100000) PMID:35922464
- tous (testes of unusual size): is active in, IDA (part of FBbt:00100000) PMID:35922464

Further genes annotated to more specific terms (1):
- crb (crumbs)

GO term: 9+0 non-motile cilium
A non-motile cilium where the axoneme has a ring of nine outer microtubule doublets but no central microtubules (and is therefore called a 9+0 axoneme).
Identifier: GO:0097731
Synonyms: 9+0 immotile cilium; non-motile 9+0 cilium
Parent terms: is a non-motile cilium
Child terms with annotated genes: photoreceptor cell cilium (1)
